Organism: Homo sapiens
Source: miEAA, TissueAtlas mature

microRNAs (862):
hsa-let-7a-5p hsa-let-7b-3p hsa-let-7b-5p hsa-let-7c-5p hsa-let-7d-3p hsa-let-7d-5p hsa-let-7e-5p hsa-let-7f-1-3p hsa-let-7f-5p hsa-let-7g-5p hsa-let-7i-5p hsa-miR-1-3p hsa-miR-100-5p hsa-miR-101-3p hsa-miR-101-5p hsa-miR-103a-3p hsa-miR-106b-5p hsa-miR-107 hsa-miR-10a-5p hsa-miR-10b-3p hsa-miR-10b-5p hsa-miR-1180-3p hsa-miR-1181 hsa-miR-1182 hsa-miR-1183
hsa-miR-1185-1-3p hsa-miR-1185-2-3p hsa-miR-1202 hsa-miR-1207-5p hsa-miR-1208 hsa-miR-122-5p hsa-miR-1224-5p hsa-miR-1225-5p hsa-miR-1226-5p hsa-miR-1227-5p hsa-miR-1228-3p hsa-miR-1228-5p hsa-miR-1229-3p hsa-miR-1229-5p hsa-miR-122b-3p hsa-miR-1233-5p hsa-miR-1234-3p hsa-miR-1236-5p hsa-miR-1237-3p hsa-miR-1237-5p hsa-miR-1238-3p hsa-miR-1238-5p hsa-miR-124-3p hsa-miR-1246 hsa-miR-1247-3p
hsa-miR-1249-3p hsa-miR-1250-5p hsa-miR-125a-3p hsa-miR-125a-5p hsa-miR-125b-1-3p hsa-miR-125b-2-3p hsa-miR-125b-5p hsa-miR-126-3p hsa-miR-126-5p hsa-miR-1260a hsa-miR-1260b hsa-miR-1268a hsa-miR-1268b hsa-miR-127-3p hsa-miR-1273c hsa-miR-1275 hsa-miR-1276 hsa-miR-128-3p hsa-miR-1281 hsa-miR-1285-3p hsa-miR-1285-5p hsa-miR-1288-3p hsa-miR-129-1-3p hsa-miR-129-2-3p hsa-miR-129-5p
hsa-miR-1290 hsa-miR-1291 hsa-miR-1295a hsa-miR-1295b-3p hsa-miR-1299 hsa-miR-1303 hsa-miR-1304-3p hsa-miR-1305 hsa-miR-1306-3p hsa-miR-1307-3p hsa-miR-1307-5p hsa-miR-130a-3p hsa-miR-130b-3p hsa-miR-132-3p hsa-miR-132-5p hsa-miR-1321 hsa-miR-1323 hsa-miR-133a-3p hsa-miR-133b hsa-miR-134-5p hsa-miR-135a-3p hsa-miR-135a-5p hsa-miR-135b-5p hsa-miR-136-3p hsa-miR-136-5p
hsa-miR-137-3p hsa-miR-138-2-3p hsa-miR-138-5p hsa-miR-139-3p hsa-miR-139-5p hsa-miR-140-3p hsa-miR-140-5p hsa-miR-142-3p hsa-miR-142-5p hsa-miR-143-3p hsa-miR-143-5p hsa-miR-144-3p hsa-miR-145-3p hsa-miR-145-5p hsa-miR-1469 hsa-miR-146a-5p hsa-miR-146b-5p hsa-miR-1470 hsa-miR-1471 hsa-miR-148a-3p hsa-miR-148b-3p hsa-miR-149-3p hsa-miR-149-5p hsa-miR-150-3p hsa-miR-150-5p
hsa-miR-151a-3p hsa-miR-151a-5p hsa-miR-151b hsa-miR-152-3p hsa-miR-153-3p hsa-miR-1539 hsa-miR-154-3p hsa-miR-154-5p hsa-miR-155-5p hsa-miR-1587 hsa-miR-15a-5p hsa-miR-15b-5p hsa-miR-16-2-3p hsa-miR-16-5p hsa-miR-17-3p hsa-miR-17-5p hsa-miR-181a-3p hsa-miR-181a-5p hsa-miR-181b-5p hsa-miR-181c-3p hsa-miR-181c-5p hsa-miR-181d-5p hsa-miR-1825 hsa-miR-184 hsa-miR-185-5p
hsa-miR-186-5p hsa-miR-187-5p hsa-miR-188-5p hsa-miR-18b-3p hsa-miR-1909-5p hsa-miR-190a-5p hsa-miR-191-3p hsa-miR-1914-3p hsa-miR-1915-3p hsa-miR-1915-5p hsa-miR-192-5p hsa-miR-193a-3p hsa-miR-193a-5p hsa-miR-193b-3p hsa-miR-193b-5p hsa-miR-194-3p hsa-miR-194-5p hsa-miR-195-3p hsa-miR-195-5p hsa-miR-196a-5p hsa-miR-196b-5p hsa-miR-197-3p hsa-miR-197-5p hsa-miR-1972 hsa-miR-1973
hsa-miR-198 hsa-miR-199a-3p hsa-miR-199a-5p hsa-miR-199b-5p hsa-miR-19a-3p hsa-miR-19b-3p hsa-miR-200a-5p hsa-miR-200b-5p hsa-miR-202-3p hsa-miR-204-3p hsa-miR-204-5p hsa-miR-205-3p hsa-miR-206 hsa-miR-20a-5p hsa-miR-20b-5p hsa-miR-21-3p hsa-miR-21-5p hsa-miR-210-3p hsa-miR-211-3p hsa-miR-211-5p hsa-miR-2116-3p hsa-miR-212-3p hsa-miR-214-3p hsa-miR-214-5p hsa-miR-215-5p
hsa-miR-218-5p hsa-miR-219a-2-3p hsa-miR-219a-5p hsa-miR-22-3p hsa-miR-22-5p hsa-miR-221-3p hsa-miR-222-3p hsa-miR-223-3p hsa-miR-224-5p hsa-miR-2276-3p hsa-miR-2277-3p hsa-miR-2278 hsa-miR-2392 hsa-miR-23a-3p hsa-miR-23a-5p hsa-miR-23b-3p hsa-miR-23c hsa-miR-24-3p hsa-miR-2467-3p hsa-miR-25-3p hsa-miR-26a-5p hsa-miR-26b-5p hsa-miR-27a-3p hsa-miR-27b-3p hsa-miR-28-3p
hsa-miR-28-5p hsa-miR-2861 hsa-miR-296-5p hsa-miR-299-3p hsa-miR-299-5p hsa-miR-29a-3p hsa-miR-29a-5p hsa-miR-29b-1-5p hsa-miR-29b-3p hsa-miR-29c-3p hsa-miR-29c-5p hsa-miR-301a-3p hsa-miR-3064-5p hsa-miR-30a-3p hsa-miR-30a-5p hsa-miR-30b-3p hsa-miR-30b-5p hsa-miR-30c-1-3p hsa-miR-30c-2-3p hsa-miR-30c-5p hsa-miR-30d-5p hsa-miR-30e-3p hsa-miR-30e-5p hsa-miR-3120-3p hsa-miR-3121-3p
hsa-miR-3124-5p hsa-miR-3125 hsa-miR-3127-5p hsa-miR-3130-3p hsa-miR-3131 hsa-miR-3132 hsa-miR-3135b hsa-miR-3137 hsa-miR-3138 hsa-miR-3141 hsa-miR-3147 hsa-miR-3148 hsa-miR-3149 hsa-miR-3150b-5p hsa-miR-3154 hsa-miR-3155b hsa-miR-3156-5p hsa-miR-3158-5p hsa-miR-3161 hsa-miR-3162-3p hsa-miR-3162-5p hsa-miR-3163 hsa-miR-3173-3p hsa-miR-3174 hsa-miR-3176
hsa-miR-3177-3p hsa-miR-3180-3p hsa-miR-3180-5p hsa-miR-3184-3p hsa-miR-3185 hsa-miR-3186-3p hsa-miR-3187-3p hsa-miR-3187-5p hsa-miR-3188 hsa-miR-3189-3p hsa-miR-3189-5p hsa-miR-3190-3p hsa-miR-3193 hsa-miR-3194-5p hsa-miR-3195 hsa-miR-3196 hsa-miR-3198 hsa-miR-32-3p hsa-miR-3202 hsa-miR-320a-3p hsa-miR-320b hsa-miR-320c hsa-miR-320d hsa-miR-320e hsa-miR-323a-3p
hsa-miR-324-3p hsa-miR-324-5p hsa-miR-328-3p hsa-miR-329-3p hsa-miR-330-3p hsa-miR-331-3p hsa-miR-335-3p hsa-miR-335-5p hsa-miR-337-3p hsa-miR-338-3p hsa-miR-338-5p hsa-miR-339-3p hsa-miR-33a-5p hsa-miR-33b-3p hsa-miR-340-3p hsa-miR-340-5p hsa-miR-342-3p hsa-miR-342-5p hsa-miR-345-3p hsa-miR-345-5p hsa-miR-34a-5p hsa-miR-34b-5p hsa-miR-34c-5p hsa-miR-3605-5p hsa-miR-3606-3p
hsa-miR-361-3p hsa-miR-361-5p hsa-miR-3610 hsa-miR-3614-5p hsa-miR-3616-3p hsa-miR-3617-5p hsa-miR-362-3p hsa-miR-362-5p hsa-miR-3620-3p hsa-miR-3620-5p hsa-miR-3621 hsa-miR-3622a-5p hsa-miR-3622b-5p hsa-miR-363-3p hsa-miR-3646 hsa-miR-3648 hsa-miR-3651 hsa-miR-3652 hsa-miR-3654 hsa-miR-3659 hsa-miR-365a-3p hsa-miR-365a-5p hsa-miR-365b-5p hsa-miR-3660 hsa-miR-3663-3p
hsa-miR-3663-5p hsa-miR-3665 hsa-miR-3666 hsa-miR-3667-5p hsa-miR-3675-3p hsa-miR-3679-3p hsa-miR-3679-5p hsa-miR-3680-3p hsa-miR-3682-3p hsa-miR-3689a-5p hsa-miR-3689f hsa-miR-369-3p hsa-miR-369-5p hsa-miR-3692-5p hsa-miR-370-3p hsa-miR-3713 hsa-miR-371a-3p hsa-miR-371a-5p hsa-miR-371b-5p hsa-miR-373-3p hsa-miR-373-5p hsa-miR-374a-5p hsa-miR-374b-5p hsa-miR-374c-5p hsa-miR-376a-3p
hsa-miR-376a-5p hsa-miR-376c-3p hsa-miR-377-3p hsa-miR-378a-3p hsa-miR-378b hsa-miR-378c hsa-miR-378d hsa-miR-378e hsa-miR-378f hsa-miR-378g hsa-miR-378i hsa-miR-378j hsa-miR-379-5p hsa-miR-381-3p hsa-miR-382-5p hsa-miR-383-5p hsa-miR-3907 hsa-miR-3911 hsa-miR-3915 hsa-miR-3917 hsa-miR-3923 hsa-miR-3925-5p hsa-miR-3926 hsa-miR-3934-3p hsa-miR-3934-5p
hsa-miR-3935 hsa-miR-3937 hsa-miR-3940-5p hsa-miR-3944-5p hsa-miR-3945 hsa-miR-3960 hsa-miR-3976 hsa-miR-409-3p hsa-miR-410-3p hsa-miR-422a hsa-miR-423-3p hsa-miR-423-5p hsa-miR-424-3p hsa-miR-424-5p hsa-miR-425-3p hsa-miR-425-5p hsa-miR-4251 hsa-miR-4253 hsa-miR-4257 hsa-miR-4259 hsa-miR-4260 hsa-miR-4261 hsa-miR-4267 hsa-miR-4269 hsa-miR-4270
hsa-miR-4271 hsa-miR-4274 hsa-miR-4280 hsa-miR-4281 hsa-miR-4282 hsa-miR-4284 hsa-miR-4286 hsa-miR-4290 hsa-miR-4291 hsa-miR-4294 hsa-miR-4298 hsa-miR-4299 hsa-miR-4300 hsa-miR-4303 hsa-miR-4304 hsa-miR-4306 hsa-miR-4307 hsa-miR-4310 hsa-miR-4311 hsa-miR-4312 hsa-miR-4313 hsa-miR-4314 hsa-miR-4315 hsa-miR-4317 hsa-miR-432-5p
hsa-miR-4322 hsa-miR-4323 hsa-miR-4324 hsa-miR-4327 hsa-miR-4421 hsa-miR-4422 hsa-miR-4428 hsa-miR-4429 hsa-miR-4430 hsa-miR-4433a-3p hsa-miR-4433a-5p hsa-miR-4436b-3p hsa-miR-4436b-5p hsa-miR-4440 hsa-miR-4441 hsa-miR-4442 hsa-miR-4443 hsa-miR-4444 hsa-miR-4446-3p hsa-miR-4447 hsa-miR-4449 hsa-miR-4450 hsa-miR-4451 hsa-miR-4455 hsa-miR-4456
hsa-miR-4458 hsa-miR-4462 hsa-miR-4463 hsa-miR-4465 hsa-miR-4466 hsa-miR-4468 hsa-miR-4470 hsa-miR-4472 hsa-miR-4476 hsa-miR-4478 hsa-miR-4481 hsa-miR-4482-3p hsa-miR-4483 hsa-miR-4484 hsa-miR-4485-3p hsa-miR-4486 hsa-miR-4487 hsa-miR-4488 hsa-miR-4489 hsa-miR-4493 hsa-miR-4494 hsa-miR-4496 hsa-miR-4497 hsa-miR-4499 hsa-miR-449c-3p
hsa-miR-4502 hsa-miR-4505 hsa-miR-4506 hsa-miR-4507 hsa-miR-4508 hsa-miR-4513 hsa-miR-4514 hsa-miR-4515 hsa-miR-4516 hsa-miR-4519 hsa-miR-451a hsa-miR-451b hsa-miR-452-5p hsa-miR-4522 hsa-miR-4530 hsa-miR-4531 hsa-miR-4534 hsa-miR-4535 hsa-miR-4538 hsa-miR-4539 hsa-miR-454-5p hsa-miR-455-3p hsa-miR-455-5p hsa-miR-4632-5p hsa-miR-4633-5p
hsa-miR-4634 hsa-miR-4636 hsa-miR-4638-5p hsa-miR-4640-3p hsa-miR-4640-5p hsa-miR-4644 hsa-miR-4646-3p hsa-miR-4646-5p hsa-miR-4647 hsa-miR-4648 hsa-miR-4649-3p hsa-miR-4651 hsa-miR-4652-3p hsa-miR-4653-3p hsa-miR-4654 hsa-miR-4655-3p hsa-miR-4655-5p hsa-miR-4656 hsa-miR-4657 hsa-miR-4659a-3p hsa-miR-4660 hsa-miR-4664-3p hsa-miR-4665-3p hsa-miR-4665-5p hsa-miR-4666b
hsa-miR-4667-3p hsa-miR-4667-5p hsa-miR-4668-3p hsa-miR-4668-5p hsa-miR-4669 hsa-miR-4672 hsa-miR-4673 hsa-miR-4674 hsa-miR-4676-5p hsa-miR-4682 hsa-miR-4685-5p hsa-miR-4687-3p hsa-miR-4688 hsa-miR-4689 hsa-miR-4690-5p hsa-miR-4695-5p hsa-miR-4697-5p hsa-miR-4698 hsa-miR-4700-3p hsa-miR-4701-3p hsa-miR-4701-5p hsa-miR-4707-3p hsa-miR-4707-5p hsa-miR-4710 hsa-miR-4711-3p
hsa-miR-4713-3p hsa-miR-4716-3p hsa-miR-4716-5p hsa-miR-4717-3p hsa-miR-4721 hsa-miR-4725-3p hsa-miR-4725-5p hsa-miR-4726-5p hsa-miR-4727-3p hsa-miR-4728-3p hsa-miR-4728-5p hsa-miR-4730 hsa-miR-4731-3p hsa-miR-4732-5p hsa-miR-4733-5p hsa-miR-4734 hsa-miR-4737 hsa-miR-4738-3p hsa-miR-4739 hsa-miR-4740-5p hsa-miR-4741 hsa-miR-4743-5p hsa-miR-4745-5p hsa-miR-4746-3p hsa-miR-4746-5p
hsa-miR-4748 hsa-miR-4749-3p hsa-miR-4749-5p hsa-miR-4750-5p hsa-miR-4753-5p hsa-miR-4755-3p hsa-miR-4758-3p hsa-miR-4758-5p hsa-miR-4763-3p hsa-miR-4767 hsa-miR-4768-3p hsa-miR-4769-3p hsa-miR-4769-5p hsa-miR-4773 hsa-miR-4776-5p hsa-miR-4778-5p hsa-miR-4783-3p hsa-miR-4784 hsa-miR-4785 hsa-miR-4786-3p hsa-miR-4787-3p hsa-miR-4787-5p hsa-miR-4788 hsa-miR-4793-3p hsa-miR-4793-5p
hsa-miR-4800-5p hsa-miR-483-3p hsa-miR-483-5p hsa-miR-484 hsa-miR-485-3p hsa-miR-486-5p hsa-miR-487b-3p hsa-miR-488-3p hsa-miR-490-3p hsa-miR-490-5p hsa-miR-491-3p hsa-miR-492 hsa-miR-493-3p hsa-miR-494-3p hsa-miR-495-3p hsa-miR-497-5p hsa-miR-498-5p hsa-miR-499a-5p hsa-miR-5001-5p hsa-miR-5003-3p hsa-miR-5003-5p hsa-miR-5006-5p hsa-miR-5008-5p hsa-miR-500a-3p hsa-miR-500a-5p
hsa-miR-500b-5p hsa-miR-501-5p hsa-miR-5010-3p hsa-miR-5010-5p hsa-miR-502-3p hsa-miR-505-3p hsa-miR-508-5p hsa-miR-5088-5p hsa-miR-5090 hsa-miR-5093 hsa-miR-5100 hsa-miR-512-3p hsa-miR-513a-3p hsa-miR-513a-5p hsa-miR-513b-5p hsa-miR-513c-5p hsa-miR-514b-5p hsa-miR-516a-5p hsa-miR-516b-5p hsa-miR-5187-5p hsa-miR-5189-5p hsa-miR-518a-5p hsa-miR-518c-5p hsa-miR-518e-5p hsa-miR-5190
hsa-miR-5194 hsa-miR-5195-3p hsa-miR-5195-5p hsa-miR-5196-5p hsa-miR-519e-5p hsa-miR-520b-3p hsa-miR-520d-3p hsa-miR-520e-3p hsa-miR-525-5p hsa-miR-526b-5p hsa-miR-532-5p hsa-miR-539-5p hsa-miR-542-5p hsa-miR-543 hsa-miR-545-3p hsa-miR-548ae-3p hsa-miR-548ai hsa-miR-548aj-3p hsa-miR-548am-5p hsa-miR-548ap-3p hsa-miR-548aq-5p hsa-miR-548c-3p hsa-miR-548d-5p hsa-miR-548f-3p hsa-miR-548g-3p
hsa-miR-548n hsa-miR-548q hsa-miR-548x-3p hsa-miR-548y hsa-miR-550a-3-5p hsa-miR-550a-5p hsa-miR-550b-2-5p hsa-miR-551b-3p hsa-miR-551b-5p hsa-miR-557 hsa-miR-5572 hsa-miR-5580-3p hsa-miR-5581-5p hsa-miR-5584-5p hsa-miR-5585-3p hsa-miR-5587-5p hsa-miR-563 hsa-miR-564 hsa-miR-5684 hsa-miR-5685 hsa-miR-5696 hsa-miR-5703 hsa-miR-5708 hsa-miR-572 hsa-miR-5739
hsa-miR-574-3p hsa-miR-574-5p hsa-miR-575 hsa-miR-576-5p hsa-miR-5787 hsa-miR-582-5p hsa-miR-583 hsa-miR-584-5p hsa-miR-590-5p hsa-miR-595 hsa-miR-598-3p hsa-miR-601 hsa-miR-602 hsa-miR-605-5p hsa-miR-6068 hsa-miR-6069 hsa-miR-6071 hsa-miR-6073 hsa-miR-6074 hsa-miR-6075 hsa-miR-6076 hsa-miR-6081 hsa-miR-6083 hsa-miR-6084 hsa-miR-6085
hsa-miR-6086 hsa-miR-6088 hsa-miR-6089 hsa-miR-609 hsa-miR-6090 hsa-miR-610 hsa-miR-6124 hsa-miR-6125 hsa-miR-6126 hsa-miR-6127 hsa-miR-6129 hsa-miR-613 hsa-miR-6130 hsa-miR-6131 hsa-miR-6132 hsa-miR-6133 hsa-miR-6134 hsa-miR-615-3p hsa-miR-6165 hsa-miR-617 hsa-miR-622 hsa-miR-623 hsa-miR-625-3p hsa-miR-625-5p hsa-miR-627-5p
hsa-miR-629-3p hsa-miR-630 hsa-miR-631 hsa-miR-634 hsa-miR-636 hsa-miR-638 hsa-miR-642a-3p hsa-miR-642b-3p hsa-miR-648 hsa-miR-650 hsa-miR-6500-3p hsa-miR-6500-5p hsa-miR-6503-3p hsa-miR-6507-3p hsa-miR-6507-5p hsa-miR-6508-5p hsa-miR-6509-5p hsa-miR-6510-5p hsa-miR-6511a-3p hsa-miR-6511a-5p hsa-miR-6511b-3p hsa-miR-6511b-5p hsa-miR-6512-5p hsa-miR-6515-3p hsa-miR-6515-5p
hsa-miR-652-3p hsa-miR-652-5p hsa-miR-654-3p hsa-miR-654-5p hsa-miR-656-3p hsa-miR-659-3p hsa-miR-660-5p hsa-miR-662 hsa-miR-663a hsa-miR-663b hsa-miR-664a-3p hsa-miR-664a-5p hsa-miR-664b-3p hsa-miR-664b-5p hsa-miR-665 hsa-miR-670-5p hsa-miR-671-5p hsa-miR-6716-3p hsa-miR-6716-5p hsa-miR-6717-5p hsa-miR-6718-5p hsa-miR-6722-3p hsa-miR-6722-5p hsa-miR-6724-5p hsa-miR-7-5p
hsa-miR-708-5p hsa-miR-711 hsa-miR-718 hsa-miR-758-5p hsa-miR-760 hsa-miR-762 hsa-miR-765 hsa-miR-766-3p hsa-miR-766-5p hsa-miR-769-3p hsa-miR-769-5p hsa-miR-770-5p hsa-miR-873-5p hsa-miR-874-3p hsa-miR-877-5p hsa-miR-885-5p hsa-miR-887-3p hsa-miR-892b hsa-miR-9-3p hsa-miR-9-5p hsa-miR-921 hsa-miR-92a-3p hsa-miR-92b-3p hsa-miR-93-5p hsa-miR-933
hsa-miR-934 hsa-miR-936 hsa-miR-937-5p hsa-miR-939-5p hsa-miR-940 hsa-miR-95-3p hsa-miR-96-5p hsa-miR-98-3p hsa-miR-98-5p hsa-miR-99a-5p hsa-miR-99b-3p hsa-miR-99b-5p

microRNA set: dura mater
